Foot-and-mouth disease virus (strain A5): curated Gene Ontology annotations
Source: UniProt-GOA
Evidence codes: ISS sequence or structural similarity

host cell cytoplasm (cellular component, GO:0030430)
- P03307 (Genome polyprotein): located in, ISS

host cell endoplasmic reticulum membrane (cellular component, GO:0044167)
- P03307: located in, ISS

host cell nucleus (cellular component, GO:0042025)
- P03307: located in, ISS

ribonucleoside triphosphate phosphatase activity (molecular function, GO:0017111)
- P03307: enables, ISS

positive stranded viral RNA replication (biological process, GO:0039690)
- P03307: involved in, ISS

symbiont-mediated activation of host autophagy (biological process, GO:0039520)
- P03307: involved in, ISS

symbiont-mediated suppression of host translation initiation (biological process, GO:0039606)
- P03307: involved in, ISS
